# LINC02661

Organism: Homo sapiens
Source: Enrichr library lncHUB lncRNA Co-Expression
Set type: genes whose expression correlates most with the named gene across public RNA-seq samples
Resource: https://amp.pharm.mssm.edu/lnchub/

Genes (100):
- GNB3 (G protein subunit beta 3)
- SPIC (Spi-C transcription factor)
- PSMC4 (proteasome 26S subunit, ATPase 4)
- CILP2 (cartilage intermediate layer protein 2)
- PCOLCE (procollagen C-endopeptidase enhancer)
- CNPY4 (canopy FGF signaling regulator 4)
- GRP (gastrin releasing peptide)
- SEMA6C (semaphorin 6C)
- EPHA8 (EPH receptor A8)
- HTR2C (5-hydroxytryptamine receptor 2C)
- IL17REL (interleukin 17 receptor E like)
- OR56A5 (olfactory receptor family 56 subfamily A member 5)
- SPANXN2 (SPANX family member N2)
- DYRK1B (dual specificity tyrosine phosphorylation regulated kinase 1B)
- LGI1 (leucine rich glioma inactivated 1)
- VAT1L (vesicle amine transport 1 like)
- SLC13A4 (solute carrier family 13 member 4)
- WDR83 (WD repeat domain 83)
- IQSEC3 (IQ motif and Sec7 domain ArfGEF 3)
- IFI6 (interferon alpha inducible protein 6)
- ABHD8 (abhydrolase domain containing 8)
- TTR (transthyretin)
- RASL11B (RAS like family 11 member B)
- PRSS37 (serine protease 37)
- FHIT (fragile histidine triad diadenosine triphosphatase)
- PRCC (proline rich mitotic checkpoint control factor)
- GPR156 (G protein-coupled receptor 156)
- PRND (prion like protein doppel)
- TWIST2 (twist family bHLH transcription factor 2)
- ENTREP3 (endosomal transmembrane epsin interactor 3)
- WDR83OS (WD repeat domain 83 opposite strand)
- RD3L (RD3 like)
- SRM (spermidine synthase)
- TAFA1 (TAFA chemokine like family member 1)
- FBXW9 (F-box and WD repeat domain containing 9)
- PLD5 (phospholipase D family member 5)
- NACC1 (nucleus accumbens associated 1)
- MTCH1 (mitochondrial carrier 1)
- MXRA8 (matrix remodeling associated 8)
- NDUFC2-KCTD14 (NDUFC2-KCTD14 readthrough)
- BMP5 (bone morphogenetic protein 5)
- COL8A2 (collagen type VIII alpha 2 chain)
- CHODL (chondrolectin)
- BUB1B (BUB1 mitotic checkpoint serine/threonine kinase B)
- KCNH5 (potassium voltage-gated channel subfamily H member 5)
- UNC119 (unc-119 lipid binding chaperone)
- MVB12A (multivesicular body subunit 12A)
- SLC18A3 (solute carrier family 18 member A3)
- THBS3 (thrombospondin 3)
- GPR61 (G protein-coupled receptor 61)
- TMEM39B (transmembrane protein 39B)
- RD3 (RD3 regulator of GUCY2D)
- OTX2 (orthodenticle homeobox 2)
- GFI1B (growth factor independent 1B transcriptional repressor)
- INO80B (INO80 complex subunit B)
- BABAM1 (BRISC and BRCA1 A complex member 1)
- ZNF709 (zinc finger protein 709)
- RELB (RELB proto-oncogene, NF-kB subunit)
- STX10 (syntaxin 10)
- SOX14 (SRY-box transcription factor 14)
- KREMEN2 (kringle containing transmembrane protein 2)
- AANAT (aralkylamine N-acetyltransferase)
- PDE6A (phosphodiesterase 6A)
- AAAS (aladin WD repeat nucleoporin)
- UBE2J2 (ubiquitin conjugating enzyme E2 J2)
- TAS1R2 (taste 1 receptor member 2)
- NPFFR1 (neuropeptide FF receptor 1)
- COL26A1 (collagen type XXVI alpha 1 chain)
- TRPM3 (transient receptor potential cation channel subfamily M member 3)
- MMP21 (matrix metallopeptidase 21)
- AMPD2 (adenosine monophosphate deaminase 2)
- TACR3 (tachykinin receptor 3)
- NDUFC2 (NADH:ubiquinone oxidoreductase subunit C2)
- CCDC194 (coiled-coil domain containing 194)
- AMELY (amelogenin Y-linked)
- PHOSPHO1 (phosphoethanolamine/phosphocholine phosphatase 1)
- NRN1L (neuritin 1 like)
- MATN4 (matrilin 4)
- RARG (retinoic acid receptor gamma)
- PLD3 (phospholipase D family member 3)
- OCRL (OCRL inositol polyphosphate-5-phosphatase)
- RLN3 (relaxin 3)
- BCL2A1 (BCL2 related protein A1)
- RNF25 (ring finger protein 25)
- IBA57 (iron-sulfur cluster assembly factor IBA57)
- UPK3BL1 (uroplakin 3B like 1)
- ABCA4 (ATP binding cassette subfamily A member 4)
- NR2F6 (nuclear receptor subfamily 2 group F member 6)
- MFRP (membrane frizzled-related protein)
- RAD23A (RAD23 nucleotide excision repair protein A)
- IFITM3 (interferon induced transmembrane protein 3)
- SOX12 (SRY-box transcription factor 12)
- IL11RA (interleukin 11 receptor subunit alpha)
- SCARF2 (scavenger receptor class F member 2)
- MYG1 (MYG1 exonuclease)
- GNAT2 (G protein subunit alpha transducin 2)
- EIF3K (eukaryotic translation initiation factor 3 subunit K)
- LMX1A (LIM homeobox transcription factor 1 alpha)
- PDE6H (phosphodiesterase 6H)
- DDA1 (DET1 and DDB1 associated 1)
